Compounds and their targets, DGIdb
Organism: Homo sapiens

COMPOUND 15A: APLNR (agonist; GuideToPharmacology)
CYCLO APELIN-12 (1-12): APLNR (agonist; GuideToPharmacology)
ELABELA/TODDLER-11: APLNR (agonist; GuideToPharmacology)
COMPOUND 21 [PMID: 34855405]: APLNR (agonist; GuideToPharmacology)
[125I][NLE75,TYR77]APELIN-36 (HUMAN): APLNR (agonist; GuideToPharmacology)
[125I][GLP65NLE75,TYR77]APELIN-13: APLNR (agonist; GuideToPharmacology)
CYCLO APELIN-12 (7-12): APLNR (agonist; GuideToPharmacology)
AZELAPRAG: APLNR (agonist; GuideToPharmacology, TTD)
ML221: APLNR (inhibitor; GuideToPharmacology)
MM54: APLNR (inhibitor; GuideToPharmacology)
ALX40-4C: APLNR (inhibitor; GuideToPharmacology); CXCR4 (agonist; GuideToPharmacology)
BMS309403: APOA1 (DTC)
GENERIC DRUG: APOA1 (NCI)
CSL-112: APOA1 (TTD)
CER-522: APOA1 (TTD)
MDCO-216: APOA1 (TTD)
CER-001: APOA1 (TTD, TdgClinicalTrial)
REVERSE TRANSCRIPTASE INHIBITOR: APOB (NCI)
LIGNAN: APOB (NCI); MYC (NCI)
SPC4955: APOB (TTD, TdgClinicalTrial)
TKM-APOB: APOB (TdgClinicalTrial)
MIPOMERSEN: APOB (TdgClinicalTrial); LDLR (PharmGKB)
TCMDC-125764: APOBEC3A (DTC); APOBEC3G (DTC); BAZ2B (DTC)
SJ000033254: APOBEC3F (DTC)
8-AZAHYPOXANTHINE: APOBEC3F (DTC)
2,3,4,4'-TETRAMETHOXYBIPHENYL: APOBEC3F (DTC); APOBEC3G (DTC); GMNN (DTC)
SJ000040837: APOBEC3F (DTC); EHMT2 (DTC)
SJ000120515: APOBEC3G (DTC); APOBEC3A (DTC); PLK1 (DTC)
GNF-PF-1260: APOBEC3G (DTC); APOBEC3F (DTC)
NSC-77833: APOBEC3G (DTC); APOBEC3F (DTC)
CID 4970947: APOBEC3G (DTC); APOBEC3F (DTC); IDH1 (DTC)
GNF-PF-1477: APOBEC3G (DTC); IDH1 (DTC); APOBEC3F (DTC)
LUTEIN: APOE (NCI); CYP1A2 (NCI)
PHYTOSTEROL: APOE (NCI); GHRL (NCI)
AEM-28: APOE (TTD)
CN-105: APOE (TTD)
2-(4-NITROPHENYL)BENZO[D]THIAZOLE: APP (DTC)
3,5-DICAFFEOYLQUINIC ACID: APP (DTC)
NSC-649410: APP (DTC)
ISOCHLOROGENIC ACID B: APP (DTC); TRPV3 (blocker; GuideToPharmacology)
